metanephric glomerulus development
Bos taurus, Gene Ontology annotations

The progression of the metanephric glomerulus over time from its initial formation until its mature state. The metanephric glomerulus is a capillary tuft which forms a close network with the visceral epithelium (podocytes) and the mesangium to form the filtration barrier and is surrounded by Bowman's capsule in nephrons of the mature vertebrate kidney, or metanephros.

Identifier: GO:0072224
Synonyms: metanephric glomerular development
Parent terms: is a glomerulus development; part of metanephric nephron development
Child terms with annotated genes: metanephric glomerulus vasculature development (4); metanephric glomerulus morphogenesis (2)
Aspect: biological process
Evidence codes: IEA electronic annotation

Genes annotated directly (1):
- LGR4 (leucine rich repeat containing G protein-coupled receptor 4): involved in, IEA

Further genes annotated to more specific terms (4):
- CD34 (CD34 molecule)
- OSR1 (odd-skipped related transcription factor 1)
- PDGFRB (platelet derived growth factor receptor beta)
- TCF21 (transcription factor 21)
